Gene list: Leukemia, Myeloid, Acute
Species: Homo sapiens
Database: Harmonizome dataset CTD Gene-Disease Associations
Link: http://ctdbase.org/detail.go?type=disease&acc=MESH:D015470
Set type: disease
Association: gene-disease associations by manual literature curation
Measurement: association by literature curation

Genes (741):
TSC2, SYNGR1, LYL1, RASGRP1, KIT, MLF1, TRIO, NSD3, FLT3, FAS, CD9, JAK2, CAPG, MLLT10, FOXO1, CD44, ETV6, ID2, GMPS, TUBB2A, RUNX1, RUNX3, CBFB, MYH11, SVIL,
ENO2, SH3GL1, VOPP1, CDK6, SGK1, SEPTIN9, NUP214, NPM1, CASP7, AGRN, NF1, RUNX1T1, WT1, GFI1, NSD1, KMT2A, HSPB1, ATP1B1, MET, ARHGEF12, TNFSF10, BACH2, NUP98, HGF, TRH,
S100A8, H1-0, AQP9, FHL2, S100A10, DAPK1, ADCY7, MX1, CEBPA, CTNNA1, MN1, EHD3, PSIP1, FXYD6, IFI30, CHIC2, CSF3, BAALC, AMLCR2, ERG, VSIG4, GAS2L1, CSF2, CNR2, BCL2,
POU4F1, H1-2, RGS2, PICALM, EIF4EBP1, CSF1R, ANXA4, GATA2, CST3, ANXA6, ANXA5, CEBPD, GTF2I, CTSH, CAPN2, DLEU2, LPP, CHMP5, LPAR1, STAT3, PDE4B, CTSZ, PXDN, CD33, ASMTL,
ANXA2, HOXA9, PIM2, SPARC, TCEA2, XIAP, CDKN1A, CCNB1, CASP3, TP53, CASP8, PARP1, MAPK3, H2AX, MAPK1, JUN, MCL1, AKT1, ABCB1, RB1, BAX, TOP2A, TNF, BCL2L1, VDR,
BIRC3, VEGFA, TNFRSF10B, RELA, CCNA2, CDK2, IL6, CFLAR, GSTM1, CASP9, CDKN1B, CCNE1, ABCC3, TGFB1, BIRC5, IL1B, CYP3A4, GADD45A, CCND1, IFNG, PTGS2, MYC, FASLG, VCAM1, ERBB2,
MDM2, NFKBIA, CDKN2A, CCND3, GPX3, COL1A1, ABCC2, MMP9, TYMS, IGFBP3, F3, PCNA, CXCL8, RAD51, MGMT, SERPINE1, ABCG2, HIF1A, ABCC1, CDK1, IL2, BCL2L11, RPS6KB1, BID, GDF15,
XRCC5, STAT1, VIM, INSIG1, BAK1, MAPK14, NFKB1, CCNG2, TNFRSF10A, SOD2, CCND2, EGFR, SMAD2, NR3C1, ATM, MAP2K1, THBS1, CAT, NAMPT, GSTP1, BIRC2, EGF, PPARG, DUSP10, ICAM1,
RRM2, ABL1, TFAP2A, ITGAM, KRT8, CYCS, SPP1, ERBB4, BRCA1, KDR, IL4, EGR1, DUSP4, SERPINB2, CDK4, CDC25B, CCL2, SP1, TNFSF11, RRM2B, PRC1, MKI67, PMAIP1, CD36, PTEN,
CTNNB1, DDIT3, BAD, TERT, UBE2C, GADD45B, ASS1, HMOX1, TXNIP, PLAU, ABCC4, TNFSF9, FKBP5, DUSP1, TFPI, RFC3, IRF1, PMP22, ABCA1, IGFBP5, RARB, CXCR4, NQO1, PPARD, MCM5,
BUB1B, DUSP2, MPO, CDKN2B, KAT2B, CHEK1, CRKL, VCAN, ACTA2, RUNX2, CAV1, CASP6, CCN2, MMP1, PTGS1, CD14, MTHFD2, TAP1, EPO, BBC3, FOS, TPD52L1, COL1A2, ANGPT2, CLU,
NPPB, B2M, CCNG1, MYB, FN1, ATF3, DNMT1, ADAMTS1, FYN, F2R, MAPK8, SNAI2, NR1I2, EDNRB, IL1RN, KLK3, DKK1, FDFT1, PKP2, RRAS, S100P, IGF1, CDH1, PCK1, POR,
ITGA2, CREBBP, E2F1, TNNI3, SLC5A5, DCN, BTG2, CYP19A1, CASP2, HBEGF, PDGFRB, LYN, FSCN1, ATF5, BIK, OGG1, NOS3, CDKN3, IL18, PLAT, FHL1, GCLC, MMP2, UCP2, OLR1,
DIABLO, NELL2, HOXA5, GJA1, RARA, ADM, HDAC1, AIFM1, IL10, IL12B, KLF4, CREM, GSN, CHI3L1, MCM7, NES, IL1A, NRIP1, CASP1, CEBPB, KPNA2, MAD2L1, LHX2, NRP1, MCM2,
AR, CCNB2, IFITM1, CDKN1C, PLPP2, NOS2, SLC2A4, RXRA, LMNB1, BGLAP, ARHGEF2, CENPF, PECAM1, LPL, TAGLN, UCP1, RNF144A, AGT, CTSL, CXCL10, ABCB4, BMP4, CRYAB, EP300, EGR2,
SRPX, DFFA, KLF6, GATA3, AMFR, LBH, F13A1, KCTD12, MCM4, LGALS3, TEK, TFPI2, LTBR, MAP3K5, SLC7A5, BRCA2, CYP1A2, SCARB1, BNIP3, TLR4, DDIT4, H4C16, SNX10, BCR, SULF1,
LDHA, FABP4, THY1, GLUL, SCPEP1, SOCS1, TIMP3, DOK4, VLDLR, SLC22A5, APAF1, EDN1, CXCL12, BUB3, KRT18, CA12, TAFA5, PLK2, TTK, PRKCD, UGT1A1, TGFA, ST3GAL5, GREM1, ENPP2,
SCD, BTG1, BECN1, KEAP1, AKAP12, STAR, CDCA7, NAB2, H2BC21, IER3, CYP3A5, GPX1, NT5E, PPARA, NR1H3, ITPR1, CITED2, SRXN1, STOM, TOP2B, GLS, DMD, CGB3, CYP1A1, FASN,
TMC6, TRIM2, SRGN, DPYD, SFN, PPP1R15A, TP53I3, SESN1, CHEK2, HSPA1B, KDM4B, BLM, MBP, PTTG1, DNAJB1, EPCAM, CXCL1, GFRA1, KIF2C, WEE1, MMP16, SRI, FLT1, CASP4, BCL2L2,
NPHS1, TPD52, SMAD7, MAPK9, TENT5C, TIMP1, CCL3, SPHK1, GLO1, IGFBP7, ARHGAP5, CDCA7L, INPP1, HSPA8, SLC2A2, GSR, PLK4, IGFBP4, TMPO, GADD45G, MAPT, GPNMB, SKP2, CDC25A, S100A9,
PRNP, CYP11A1, EPHX1, BCL2A1, LMCD1, WRN, KLF13, H2BC5, TCF12, MAP7, COL4A1, ACTG2, CYP1B1, NUSAP1, MTR, CRABP2, NFE2L2, BUB1, TGFBR2, FGF2, ANGPT1, CPE, ABCD3, MMP3, GPR137B,
CDKN2C, MAP2K6, PDK1, CD38, TNFAIP3, PLA2G4A, CD69, GEM, LCK, SQSTM1, HRAS, XAF1, MVP, SREBF1, PRKCB, BDNF, PIM1, TNFRSF11B, DLK1, BST2, MERTK, SMAD3, HSD11B2, CDC20, TPI1,
ANKH, OSBPL10, CXCL14, ALAS2, PPARGC1A, NR2F2, SLC67A1, SON, APEX1, ALDH1A1, PLK1, ANXA3, F2RL1, APOD, HSF1, GHR, CHUK, CSE1L, MSX2, ORC1, PPM1A, CLGN, EIF5A, ARHGDIA, BCAT1,
COL6A3, RBM17, ACACA, APOB, ENC1, RCAN1, LIG1, PHLDA2, FADS2, NID2, SDCBP, SOD1, ID1, HPRT1, MT1A, IL17RB, NFE2L1, HCK, GBP1, XRCC6, HSPA1A, NCOA1, CYP3A7, IL15, IFIT3,
IRS1, SELENOP, TSC22D3, G0S2, TMEM267, HSPD1, APP, EZH2, TCF7L2, RARRES1, WNT5A, RBBP8, GSK3B, SP110, NAT1, LEP, RIPK2, TGFBR3, SP3, EIF4G2, LGALS8, NOX4, ZEB1, COL3A1, CXCL2,
MSMO1, ALPK2, RAG1, NASP, DSC2, NET1, ST3GAL1, E2F3, DHRS2, SLC31A1, ITGA5, SLC27A2, CCNA1, MCM6, HPGD, TNFRSF1A, PACSIN1, TGFB2, AURKA, STAT5A, ME1, ALOX12, ATP2B4, CDH2, POLD3,
MAP1LC3B, KITLG, TYMP, ISG15, SOCS3, NDRG1, CBR1, RGS1, SMPD1, FSHB, ACP5, GBP2, MYCN, RHOB, AURKB, SP4, IL10RA, FGFR1, SORBS1, ERRFI1, MSH6, CCNF, CCNE2, PRKDC, NEDD9,
IFIT1, MAP3K6, ITGAX, SUV39H1, RERG, DGAT2, EFNA1, INPP4B, CTH, IL12A, NBN, RAC2, TP73, RELB, UGCG, ABCC6, TPM1, GAPDH, LCN2, IL5, ZNF385B, COL13A1, NME1, MYL7, LAMC1,
TP53INP1, HMBS, H3-4, HMGCS1, G6PD, RAD50, CD83, FADS1, ATF4, EMP1, BNIP3L, PRDX2, PDK4, DST, BAMBI, RAMP1, SOX9, KLF5, IFNB1, STC2, PLA2G2A, BORA, RASSF2, CSRP3, OXTR,
MT1X, VEGFC, XDH, HSPA5, DNMT3B, PTHLH, ERBB3, ABCC5, STK4, TIA1, RGS17, LYZ, NMU, OLFML3, ASPH, RPS6KA1
